# genitalia development

Organism: Canis lupus familiaris
Source: Gene Ontology annotations
Aspect: biological process
Evidence codes: IEA electronic annotation

The process whose specific outcome is the progression of the genitalia over time, from its formation to the mature structure.

Genes annotated directly: involved in, IEA (4):
- CHD7 (chromodomain helicase DNA binding protein 7)
- NEUROG1 (neurogenin 1)
- TIFAB (TIFA inhibitor)
- WNT5A (Wnt family member 5A)

Further genes annotated to more specific terms (4):
NIPBL, LHX1, NPR2, STRA6

Identifier: GO:0048806
Synonyms: genital development
Parent terms: is a animal organ development; is a reproductive structure development; part of sex differentiation
Child terms with annotated genes: female genitalia development (3); genitalia morphogenesis (4)
